GO term: nuclear polyadenylation-dependent CUT catabolic process
Species: Bos taurus
Database: Gene Ontology annotations
Description: The chemical reactions and pathways occurring in the nucleus and resulting in the breakdown of a cryptic unstable transcript (CUT), initiated by the enzymatic addition of a sequence of adenylyl residues (polyadenylation) at the 3' end the target CUT.
Identifier: GO:0071039
Parent terms: is a nuclear RNA surveillance; is a CUT catabolic process
Aspect: biological process
Evidence codes: IBA biological aspect of ancestor

Genes annotated directly (1):
- ZCCHC7 (zinc finger CCHC-type containing 7): involved in, IBA
